Organism: Homo sapiens
Source: KEA3, PhosphoSitePlus 2021 library
Content: substrates from PhosphoSitePlus

Substrates (4):
- GIT1 (GIT ArfGAP 1)
- PRKD1 (protein kinase D1)
- CTTN (cortactin)
- HDAC5 (histone deacetylase 5)

Kinase: PRKD3 (protein kinase D3)
